TRIMETREXATE
Homo sapiens, Probes & Drugs

Targets (27):
- HTR1A (5-hydroxytryptamine receptor 1A): biochemical pActivity 5.09
- BLM (BLM RecQ like helicase): biochemical pActivity 4.75
- ACHE (acetylcholinesterase (Yt blood group)): biochemical pActivity 5.79
- KMT2A (lysine methyltransferase 2A): biochemical pActivity 4.6
- MEN1 (menin 1): biochemical pActivity 4.6
- ESR1 (estrogen receptor 1): biochemical pActivity 4.64
- DFR1: biochemical pActivity 7.38
- PTGS1 (prostaglandin-endoperoxide synthase 1): biochemical pActivity 5.08
- CHRM2 (cholinergic receptor muscarinic 2): biochemical pActivity 5.44
- CHRM1 (cholinergic receptor muscarinic 1): cellular pActivity 4.91
- FOLA: biochemical pActivity 7.08
- PDE3A (phosphodiesterase 3A): biochemical pActivity 4.92
- SLC6A3 (solute carrier family 6 member 3): biochemical pActivity 5.02
- MAOA (monoamine oxidase A): biochemical pActivity 5.42
- DRD3 (dopamine receptor D3): biochemical pActivity 5.57
- KCNH2 (potassium voltage-gated channel subfamily H member 2): biochemical pActivity 5.67
- MAPT (microtubule associated protein tau): biochemical pActivity 4.65
- SLC6A2 (solute carrier family 6 member 2): biochemical pActivity 4.91
- PDE4A (phosphodiesterase 4A): biochemical pActivity 5.14
- DRD1 (dopamine receptor D1): biochemical pActivity 5.71
- HPGD (15-hydroxyprostaglandin dehydrogenase): biochemical pActivity 4.55
- FFP: biochemical pActivity 4.43
- OPRM1 (opioid receptor mu 1): biochemical pActivity 5.92
- ALDH1A1 (aldehyde dehydrogenase 1 family member A1): biochemical pActivity 4.35
- PDF (peptide deformylase, mitochondrial): inhibitor
- FBXO3 (F-box protein 3): biochemical pActivity 5.25
- DHFR (dihydrofolate reductase): inhibitor; biochemical pActivity 7.89; cellular pActivity 8.39
